Organism: Mus musculus
Source: MSigDB 2026.2.Mm, Mammalian Phenotype Ontology

Members (19):
1700067K01Rik 4933434E20Rik Actn4 Acvrl1 Bmp10 Chst11 Chtop Col4a2 Dll4 Fut8 Gdf2 Mgp Myo9a Prrc2b Rbpj Sh3pxd2a Slc20a2 Slc25a20 Tmem100

Set: MP_ARTERIOVENOUS_MALFORMATION
fusion of an artery and vein without an intervening capillary bed
Exact source: MP:0006093
